Compound: Nitroarginine
Species: Homo sapiens
Database: Probes & Drugs

Targets (8):
- NOS1 (nitric oxide synthase 1): inhibitor; biochemical pActivity 7.82; cellular pActivity 5.3
- BLM (BLM RecQ like helicase): biochemical pActivity 5.75
- PMP22 (peripheral myelin protein 22): biochemical pActivity 4.07
- NOS3 (nitric oxide synthase 3): inhibitor; biochemical pActivity 7.52; cellular pActivity 5.92
- TLR8 (toll like receptor 8): biochemical pActivity 8.49
- TLR7 (toll like receptor 7): biochemical pActivity 9.15
- TLR9 (toll like receptor 9): biochemical pActivity 6.52
- NOS2 (nitric oxide synthase 2): inhibitor; biochemical pActivity 6.17; cellular pActivity 4.85
